Pathway: Chk1 Chk2(Cds1) mediated inactivation of Cyclin B:Cdk1 complex
Species: Rattus norvegicus
Database: Reactome, Enrichment Map gene sets
Identifier: 10184023
Note: members projected from human orthologs

Genes (14):
Ccna1, Ccna2, Ccnb1, Cdc25c, Cdk1, Chek2, Sfn, Wee1, Ywhab, Ywhae, Ywhag, Ywhah, Ywhaq, Ywhaz
